# hydrogen peroxide catabolic process

Organism: Candidozyma auris
Source: Gene Ontology annotations
Aspect: biological process
Evidence codes: IEA electronic annotation

The chemical reactions and pathways resulting in the breakdown of hydrogen peroxide (H2O2).

Genes annotated directly (3):
- B9J08_000543: acts upstream of or within, IEA
- B9J08_003442: acts upstream of or within, IEA
- B9J08_000645: acts upstream of or within, IEA

Identifier: GO:0042744
Synonyms: H2O2 catabolic process; hydrogen peroxide breakdown; hydrogen peroxide catabolism; hydrogen peroxide degradation
Parent terms: is a catabolic process; is a hydrogen peroxide metabolic process
